Curated Gene Ontology annotations of one organism
Evidence codes: EXP inferred from experiment; ISS sequence or structural similarity

extracellular region (cellular component, GO:0005576)
- Q5WPU8 (Lufaxin): located in, EXP PMID:22796577

calcium-dependent ATPase activity (molecular function, GO:0030899)
- APY (Putative apyrase): enables, ISS

nucleoside diphosphate phosphatase activity (molecular function, GO:0017110)
- APY: enables, ISS

Organism: Lutzomyia longipalpis
